microRNA set: Fas
Species: Homo sapiens
Database: miEAA, miRTarBase mature

microRNAs (1):
hsa-miR-125b-5p
